# Vanin family (VNN)

Organism: Homo sapiens
Source: HGNC gene groups

References: PMID:22155241.

Members (4):
BTD, VNN1, VNN2, VNN3P

Identifier: HGNC group 10
